Organism: Homo sapiens
Source: Harmonizome dataset GO Biological Process Annotations 2023
Set type: biological process
Association: gene-biological process associations from curated gene annotations
Measurement: association by literature curation

Genes (46):
- ARL6 (ARF like GTPase 6)
- BBS7 (Bardet-Biedl syndrome 7)
- CCDC39 (coiled-coil domain 39 molecular ruler complex subunit)
- CCDC40 (coiled-coil domain 40 molecular ruler complex subunit)
- CER1 (cerberus 1, DAN family BMP antagonist)
- CFAP45 (cilia and flagella associated protein 45)
- CFAP52 (cilia and flagella associated protein 52)
- CFAP53 (cilia and flagella associated protein 53)
- CFC1 (cryptic, EGF-CFC family member 1)
- CITED2 (Cbp/p300 interacting transactivator with ED-rich tail 2)
- DAND5 (DAN domain BMP antagonist family member 5)
- DLL1 (delta like canonical Notch ligand 1)
- DNAAF1 (dynein axonemal assembly factor 1)
- DNAAF11 (dynein axonemal assembly factor 11)
- DNAAF19 (dynein axonemal assembly factor 19)
- DNAAF4 (dynein axonemal assembly factor 4)
- DNAH11 (dynein axonemal heavy chain 11)
- DNAH5 (dynein axonemal heavy chain 5)
- DNAI1 (dynein axonemal intermediate chain 1)
- DNAI2 (dynein axonemal intermediate chain 2)
- ENKUR (enkurin, TRPC channel interacting protein)
- FOXJ1 (forkhead box J1)
- GALNT11 (polypeptide N-acetylgalactosaminyltransferase 11)
- KIF3B (kinesin family member 3B)
- LEFTY1 (left-right determination factor 1)
- LOC100128908
- MEGF8 (multiple EGF like domains 8)
- MKKS (MKKS centrosomal shuttling protein)
- MMP23A (matrix metallopeptidase 23A (pseudogene))
- NOTCH1 (notch receptor 1)
- NPHP3 (nephrocystin 3)
- ODAD2 (outer dynein arm docking complex subunit 2)
- ODAD3 (outer dynein arm docking complex subunit 3)
- ODAD4 (outer dynein arm docking complex subunit 4)
- OFD1 (OFD1 centriole and centriolar satellite protein)
- PIERCE1 (piercer of microtubule wall 1)
- PIERCE2 (piercer of microtubule wall 2)
- PITX2 (paired like homeodomain 2)
- PKD1L1 (polycystin 1 like 1, transient receptor potential channel interacting)
- PKD2 (polycystin 2, transient receptor potential cation channel)
- RFX3 (regulatory factor X3)
- SHH (sonic hedgehog signaling molecule)
- SMO (smoothened, frizzled class receptor)
- STIL (STIL centriolar assembly protein)
- TBX1 (T-box transcription factor 1)
- ZIC3 (Zic family zinc finger 3)

Gene list: determination of left/right symmetry
The establishment of an organism's body plan or part of an organism with respect to the left and right halves. The pattern can either be symmetric, such that the halves are mirror images, or asymmetric where the pattern deviates from this symmetry. (Gene Ontology, GO_0007368)
Link: http://amigo.geneontology.org/amigo/term/GO_0007368
